# glutathione hydrolase complex

Organism: Saccharomyces cerevisiae S288C
Source: Gene Ontology annotations
Aspect: cellular component
Evidence codes: IBA biological aspect of ancestor; IDA direct assay

Enzyme complex that in S. cerevisiae has components Dug2/Dug3 and is able to catalyze the cleavage of glutathione into glutamate and Cys-Gly.

Genes annotated directly (2):
- DUG2 (glutamine amidotransferase subunit DUG2): part of, IDA PMID:22277648
- DUG3 (glutamine amidotransferase subunit DUG3): part of, IDA PMID:22277648; IBA

Identifier: GO:0061672
Synonyms: gamma-glutamyltranspeptidase complex; glutathionase complex
Parent terms: is a peptidase complex
